Curated Gene Ontology annotations of one organism
Evidence codes: ISS sequence or structural similarity

L-lactate dehydrogenase (NAD+) activity (molecular function, GO:0004459)
- LDHA (L-lactate dehydrogenase A chain): enables, ISS

phosphopyruvate hydratase activity (molecular function, GO:0004634)
- Q9W7L0 (Alpha-enolase): enables, ISS

mitochondrial inner membrane (cellular component, GO:0005743)
- MT-CYB (Cytochrome b): located in, ISS

Organism: Python regius
